ubiquitin-like protein conjugating enzyme binding (GO:0044390)
Homo sapiens, miEAA, GO Annotations indirect mature

microRNAs (117):
hsa-miR-5000-5p, hsa-miR-877-3p, hsa-miR-541-3p, hsa-miR-941, hsa-miR-217-5p, hsa-miR-3667-3p, hsa-miR-331-3p, hsa-miR-135b-3p, hsa-miR-92a-3p, hsa-miR-6844, hsa-miR-296-3p, hsa-miR-615-3p, hsa-miR-5196-5p, hsa-miR-4478, hsa-miR-4257, hsa-miR-548m, hsa-miR-511-5p, hsa-miR-196b-3p, hsa-miR-1283, hsa-miR-328-3p, hsa-miR-3671, hsa-miR-6769a-5p, hsa-miR-509-3-5p, hsa-miR-92a-2-5p, hsa-miR-3125,
hsa-miR-16-5p, hsa-miR-30c-5p, hsa-miR-182-5p, hsa-miR-7106-3p, hsa-miR-4477a, hsa-miR-3185, hsa-miR-15b-5p, hsa-let-7c-3p, hsa-miR-6806-5p, hsa-miR-484, hsa-miR-493-5p, hsa-miR-34a-5p, hsa-miR-181a-5p, hsa-miR-99a-5p, hsa-miR-6859-5p, hsa-miR-4716-5p, hsa-miR-26b-5p, hsa-miR-3202, hsa-miR-193b-3p, hsa-miR-27b-5p, hsa-miR-133a-3p, hsa-miR-1303, hsa-miR-592, hsa-miR-6856-5p, hsa-miR-203a-3p,
hsa-miR-330-5p, hsa-miR-4747-5p, hsa-miR-551b-5p, hsa-miR-5701, hsa-miR-654-5p, hsa-miR-6848-5p, hsa-miR-4710, hsa-miR-5011-5p, hsa-miR-197-3p, hsa-miR-4711-3p, hsa-miR-4738-3p, hsa-miR-26a-5p, hsa-miR-3179, hsa-miR-5680, hsa-miR-6830-3p, hsa-miR-4438, hsa-miR-6758-5p, hsa-miR-1255a, hsa-miR-4703-3p, hsa-miR-29b-2-5p, hsa-miR-6843-3p, hsa-miR-93-3p, hsa-let-7g-3p, hsa-miR-1255b-5p, hsa-miR-100-5p,
hsa-let-7a-2-3p, hsa-miR-3929, hsa-miR-212-5p, hsa-miR-6848-3p, hsa-miR-324-3p, hsa-miR-590-5p, hsa-miR-106b-3p, hsa-miR-769-5p, hsa-miR-607, hsa-miR-92b-3p, hsa-miR-509-5p, hsa-miR-299-5p, hsa-miR-98-5p, hsa-miR-6734-3p, hsa-miR-3916, hsa-miR-30e-3p, hsa-miR-6805-5p, hsa-miR-4283, hsa-miR-21-5p, hsa-miR-155-5p, hsa-miR-410-3p, hsa-miR-4418, hsa-miR-7855-5p, hsa-miR-892c-5p, hsa-miR-3674,
hsa-miR-4468, hsa-miR-4762-5p, hsa-miR-6134, hsa-miR-6847-5p, hsa-miR-7854-3p, hsa-miR-590-3p, hsa-miR-6868-3p, hsa-miR-4282, hsa-miR-6807-3p, hsa-miR-222-3p, hsa-miR-6846-5p, hsa-miR-423-3p, hsa-miR-6757-5p, hsa-miR-298, hsa-miR-6769b-5p, hsa-miR-3163, hsa-let-7a-5p
